Organism: Homo sapiens
Source: Enrichr library BioPlex 2017
Set type: proteins that physically interact with the named protein or belong to its complex
Resource: http://bioplex.hms.harvard.edu/

Genes (23):
- PTGIR (prostaglandin I2 receptor)
- TSPAN17 (tetraspanin 17)
- HAUS7 (HAUS augmin like complex subunit 7)
- SLC39A5 (solute carrier family 39 member 5)
- TSPAN5 (tetraspanin 5)
- CDC50B (cell division cycle 50 P4-ATPase accessory subunit B)
- GABRE (gamma-aminobutyric acid type A receptor subunit epsilon)
- TRDN (triadin)
- ENTREP3 (endosomal transmembrane epsin interactor 3)
- UPK1A (uroplakin 1A)
- FSHR (follicle stimulating hormone receptor)
- HTR3A (5-hydroxytryptamine receptor 3A)
- CD3E (CD3 epsilon subunit of T-cell receptor complex)
- SLC39A8 (solute carrier family 39 member 8)
- ZACN (zinc activated ion channel)
- LRRC8B (leucine rich repeat containing 8 VRAC subunit B)
- HTR3C (5-hydroxytryptamine receptor 3C)
- SLC39A12 (solute carrier family 39 member 12)
- GPR21 (G protein-coupled receptor 21)
- VNN2 (vanin 2)
- IPPK (inositol-pentakisphosphate 2-kinase)
- GPM6A (glycoprotein M6A)
- CLEC2D (C-type lectin domain family 2 member D)

Gene set: GP1BB
